Mast-Cell Activation in Asthma
Homo sapiens, Enrichr library Elsevier Pathway Collection

Set type: genes taking part in a curated pathway
Resource: http://www.transgene.ru/disease-pathways/

Genes (76):
- HAS1 (hyaluronan synthase 1)
- GAB2 (GRB2 associated binding protein 2)
- IQGAP1 (IQ motif containing GTPase activating protein 1)
- BLNK (B cell linker)
- SOS1 (SOS Ras/Rac guanine nucleotide exchange factor 1)
- STIM1 (stromal interaction molecule 1)
- CRH (corticotropin releasing hormone)
- B3GAT3 (beta-1,3-glucuronyltransferase 3)
- MAPK14 (mitogen-activated protein kinase 14)
- MAP3K1 (mitogen-activated protein kinase kinase kinase 1)
- CCL5 (C-C motif chemokine ligand 5)
- FCER1A (Fc epsilon receptor Ia)
- STAT3 (signal transducer and activator of transcription 3)
- NFKBIA (NFKB inhibitor alpha)
- XYLT1 (xylosyltransferase 1)
- NCK1 (NCK adaptor protein 1)
- JAK2 (Janus kinase 2)
- AKT1 (AKT serine/threonine kinase 1)
- LEP (leptin)
- TPH1 (tryptophan hydroxylase 1)
- HAS2 (hyaluronan synthase 2)
- GRAP2 (GRB2 related adaptor protein 2)
- CCL11 (C-C motif chemokine ligand 11)
- PLCG1 (phospholipase C gamma 1)
- MAP2K7 (mitogen-activated protein kinase kinase 7)
- PTPN11 (protein tyrosine phosphatase non-receptor type 11)
- GRB2 (growth factor receptor bound protein 2)
- BTK (Bruton tyrosine kinase)
- CEBPA (CCAAT enhancer binding protein alpha)
- CMA1 (chymase 1)
- CEBPB (CCAAT enhancer binding protein beta)
- REN (renin)
- PPARG (peroxisome proliferator activated receptor gamma)
- PLD2 (phospholipase D2)
- LAT2 (linker for activation of T cells family member 2)
- CXCL8 (C-X-C motif chemokine ligand 8)
- PRKCD (protein kinase C delta)
- SP1 (Sp1 transcription factor)
- VEGFA (vascular endothelial growth factor A)
- STAT1 (signal transducer and activator of transcription 1)
- VAV1 (vav guanine nucleotide exchange factor 1)
- KIT (KIT proto-oncogene, receptor tyrosine kinase)
- CDC42 (cell division cycle 42)
- EDN1 (endothelin 1)
- SYK (spleen associated tyrosine kinase)
- NR1H3 (nuclear receptor subfamily 1 group H member 3)
- ORAI1 (ORAI calcium release-activated calcium modulator 1)
- CCL2 (C-C motif chemokine ligand 2)
- CREB1 (cAMP responsive element binding protein 1)
- FCER1G (Fc epsilon receptor Ig)
- PLCG2 (phospholipase C gamma 2)
- TPSAB1 (tryptase alpha/beta 1)
- MAPK8 (mitogen-activated protein kinase 8)
- MS4A2 (membrane spanning 4-domains A2)
- RAF1 (Raf-1 proto-oncogene, serine/threonine kinase)
- PDPK1 (3-phosphoinositide dependent protein kinase 1)
- KITLG (KIT ligand)
- LAT (linker for activation of T cells)
- LCP2 (lymphocyte cytosolic protein 2)
- MAP2K6 (mitogen-activated protein kinase kinase 6)
- LYN (LYN proto-oncogene, Src family tyrosine kinase)
- RAC1 (Rac family small GTPase 1)
- SHC1 (SHC adaptor protein 1)
- CCL7 (C-C motif chemokine ligand 7)
- POMC (proopiomelanocortin)
- SST (somatostatin)
- PAK1 (p21 (RAC1) activated kinase 1)
- HIF1A (hypoxia inducible factor 1 subunit alpha)
- HDC (histidine decarboxylase)
- TAC1 (tachykinin precursor 1)
- UCN (urocortin)
- PRKCA (protein kinase C alpha)
- PRKCB (protein kinase C beta)
- STAT5A (signal transducer and activator of transcription 5A)
- MAP2K1 (mitogen-activated protein kinase kinase 1)
- ITPR1 (inositol 1,4,5-trisphosphate receptor type 1)
